# protein oligomerization (GO:0051259)

Organism: Caenorhabditis elegans
Source: WormEnrichr library GO Biological Process GeneRIF Predicted zscore
Set type: genes predicted for the term from their co-expression with genes already linked to it

Genes (200):
npp-12, mca-3, sep-1, mtm-10, cogc-1, phka-1, gld-4, prhg-1, pifk-1A, cbd-1, bath-40, vps-13A, fhip-1, rrf-3, vps-54, qui-1, ttc-7, T19B4.5, ubr-1, egl-4, efr-3, plx-1, angl-1, gldi-2, phkb-1,
pde-2, gex-3, dab-1, Y75B8A.13, M04F3.5, acs-19, imph-1, Y41D4B.4, F45F2.10, uba-1, R10H10.7, pld-1, rskn-1, ubxn-3, npp-9, nhl-2, gla-3, mtm-6, lin-41, gpa-16, rde-12, lin-36, cnt-1, Y59A8B.21, Y50D7A.8,
hpo-11, C01F1.6, pcf-11, Y54G2A.26, rev-3, taf-6.2, Y56A3A.16, dkf-2, ztf-20, pitr-1, nte-1, cmtr-1, mrp-7, eat-6, clk-2, R06F6.8, parp-1, chc-1, ints-2, hum-1, tbc-17, ptc-1, npp-14, vps-11, B0511.12,
Y53F4B.18, trp-4, wago-1, nmy-2, hipr-1, dock-11, itsn-1, magu-1, nsf-1, scav-2, F26F2.7, C13B4.1, dpf-5, C10G11.6, fnip-2, C17H12.2, cand-1, par-4, cyld-1, trpp-8, Y71G12B.13, mlst-8, nxf-1, rike-1, tcc-1,
acl-8, nprt-1, gei-17, F56C9.10, bris-1, K11H12.9, maco-1, Y57A10A.31, R119.1, tbc-8, Y41E3.7, marc-6, hsp-90, B0546.3, dhhc-8, let-711, pipp-4P, hum-2, sqv-6, pod-1, hrde-1, T24B8.7, farl-11, Y39A1A.22, cul-3,
xpd-1, inpp-4B, glp-1, npr-10, M106.2, dcaf-1, vps-50, slmp-1, mpz-1, unc-11, cept-2, met-2, rme-8, ints-1, mask-1, dgk-5, Y54G11A.1, wrn-1, D1044.6, let-765, rbc-2, rabx-5, phkg-1, psme-4, hecd-1,
kin-4, attf-3, top-3B, K12D12.5, rimb-1, R05D3.12, unc-26, ilcr-2, tag-77, gap-3, tftc-1, T05H10.1, F22G12.4, larp-1, skn-1, daf-2, dgk-4, zyg-9, scpr-1, dagl-2, T04C9.1, M01B12.4, gcy-28, lst-6, snf-6,
vps-15, zyg-8, F41H10.3, Y71F9B.6, vps-35, hpo-27, tbc-9, daf-5, kdin-1, pad-1, ikke-1, catp-6, tbcd-1, pmr-1, ZK688.5, tat-3, luc-7L3, msh-6, rde-1, acs-13, pygl-1, ptpn-22, agef-1, Y35H6.3, unc-16
